purine ribonucleoside salvage
Pseudomonas aeruginosa PAO1, Gene Ontology annotations

Any process which produces a purine nucleoside from derivatives of it, without de novo synthesis.

Identifier: GO:0006166
Parent terms: is a purine-containing compound salvage; is a nucleoside salvage; is a purine ribonucleoside biosynthetic process
Aspect: biological process
Evidence codes: IEA electronic annotation

Genes annotated directly (1):
- PA3004 (S-methyl-5'-thioinosine phosphorylase): involved in, IEA
